UBE2D3 (Homo sapiens): relations recorded in MSigDB transcription factor motif sets

UBE2D3 has its expression controlled by AR; CREB1; E2F1; E4F1; ELK1; ESRRA; GABPA; GABPB2; GCM1; HAND1; LEF1; MAX; MAZ; MYC; MYOD1; NF1; NHLH1; NKX2-1; NRF1; PAX4; PAX5; PITX2; POU2F1; REL; RELA.
UBE2D3 has its expression controlled by REPIN1; RXRB; SP1; SPI1; SRF; STAT4; TCF12; TCF3; TFAP4; ZEB1.